Set: MP_ABNORMAL_LIMB_DEVELOPMENT
Species: Mus musculus
Database: MSigDB 2026.2.Mm, Mammalian Phenotype Ontology
Description: anomaly in the formation of the limbs
Exact source: MP:0006279

Members (146):
Pigq, Cox7c, Mdga2, Bhlha9, Tctn2, Togaram1, Pitx1, Mbd4, Trp63, Map4k4, Gcn1, Tmem132a, Psen1, Gpr161, Wnt7a, Elp1, Rab34, Hus1, Sfr1, Tcf7l1, Dync2i2, Cox5b, Gdf11, Bloc1s2, St14,
Uqcc3, P4ha1, Brd7, Pbx4, Slc39a2, Kif3a, Itgb1, Fgfr2, Vcl, Shh, Ift122, Rbl2, Emsy, Rexo1, Fbxl19, Lrp6, Ube2f, Hoxa13, Ift140, Fgf10, Alg10, Tsc1, Rbpj, Sfn, Csnk2a1,
Ofd1, Dnajc16, Sc5d, Osr1, Ttbk2, Rpgrip1l, Sfrp2, Alx4, Sall4, Nog, Tdg, Katnb1, Slk, Lmx1b, Acan, Ptk2, Reck, Flvcr1, Lrp1, Pax9, Ddrgk1, Pbx1, Fgf9, Kif7, Lipt2,
Grem1, Piezo1, Gdf5, Stip1, Casc3, Intu, Hand2, Hand1, Fbn2, Fuz, Irf6, Cilk1, Rab23, Fn1, Gpatch8, Bmp7, Vegfa, Chd7, Gli3, Fgfr1, Por, Jag2, Cpox, Sufu, Ror2,
Arid3a, Vhl, Tmem107, En1, Dact1, Lrp4, Slc39a1, Mycn, Tbx3, Tbx4, Sp8, Smo, Tfap2a, Fras1, Maml1, Smoc1, Rad51d, Bmpr1b, Mecom, Aldh1a2, Mtmr9, Cplane1, Dkk1, Wdr19, Nabp2,
Ccnf, Megf8, Ihh, Cyp26a1, Rspo2, T, Runx2, Sirt1, Hoxd13, Gas1, Ift88, Nubp2, Pcsk5, Myo18a, Chuk, Med31, Tbx15, Wnt2, Hacd2, Rdh10, Wnt3a
